Organism: Gallus gallus
Source: Gene Ontology annotations
Aspect: cellular component
Evidence codes: IBA biological aspect of ancestor; IEA electronic annotation

Genes annotated directly (1):
- RNASEK (ribonuclease K): part of, IBA

Genes annotated directly: part of, IEA (4):
- ATP6V0A2 (ATPase H+ transporting V0 subunit a2)
- ATP6V0A4 (ATPase H+ transporting V0 subunit a4)
- ATP6V0A1 (ATPase H+ transporting V0 subunit a1)
- TCIRG1 (T-cell immune regulator 1, ATPase H+ transporting V0 subunit a3)

GO term: vacuolar proton-transporting V-type ATPase, V0 domain
The V0 domain of a proton-transporting V-type ATPase found in the vacuolar membrane.
Identifier: GO:0000220
Synonyms: vacuolar hydrogen ion-transporting ATPase V0 domain
Parent terms: is a proton-transporting V-type ATPase, V0 domain; part of vacuolar proton-transporting V-type ATPase complex
